Organism: Rattus norvegicus
Source: Rat Genome Database disease ontology annotations
Evidence codes: ISO sequence orthology

Genes annotated directly (2):
- Nlrc4 (NLR family, CARD domain containing 4): ISO from CTD PMID:25217959
- Tnfaip3 (TNF alpha induced protein 3): ISO from CTD PMID:26642243

Further genes annotated to more specific terms (141):
- Abcb1a (ATP binding cassette subfamily B member 1A)
- Ace (angiotensin I converting enzyme)
- Adipoq (adiponectin, C1Q and collagen domain containing)
- Ahr (aryl hydrocarbon receptor)
- Ap3b1 (adaptor related protein complex 3 subunit beta 1)
- Apoa1 (apolipoprotein A1)
- Apob (apolipoprotein B)
- Card14 (caspase recruitment domain family, member 14)
- Cat (catalase)
- Ccl2 (C-C motif chemokine ligand 2)
- Ccr1 (C-C motif chemokine receptor 1)
- Ccr5 (C-C motif chemokine receptor 5)
- Cd27 (CD27 molecule)
- Cd40lg (CD40 ligand)
- Cdk6 (cyclin-dependent kinase 6)
- Cfb (complement factor B)
- Clec2m (C-type lectin domain family 2, member M)
- Col9a3 (collagen type IX alpha 3 chain)
- Cpb2 (carboxypeptidase B2)
- Crp (C-reactive protein)
- Ctla4 (cytotoxic T-lymphocyte-associated protein 4)
- Cyp1a1 (cytochrome P450, family 1, subfamily a, polypeptide 1)
- Cyp3a2 (cytochrome P450, family 3, subfamily a, polypeptide 2)
- Cyp3a62 (cytochrome P450, family 3, subfamily a, polypeptide 62)
- Dhcr7 (7-dehydrocholesterol reductase)
- Dnase2 (deoxyribonuclease 2, lysosomal)
- Dock11 (dedicator of cytokinesis 11)
- Edn1 (endothelin 1)
- Elane (elastase, neutrophil expressed)
- Erap1 (endoplasmic reticulum aminopeptidase 1)
- F2 (coagulation factor II, thrombin)
- Fas (Fas cell surface death receptor)
- Faslg (Fas ligand)
- Fcgr3a (Fc gamma receptor 3A)
- Fut2 (fucosyltransferase 2)
- Has2 (hyaluronan synthase 2)
- Hck (HCK proto-oncogene, Src family tyrosine kinase)
- Hmgcr (3-hydroxy-3-methylglutaryl-CoA reductase)
- Hmox1 (heme oxygenase 1)
- Htr1a (5-hydroxytryptamine receptor 1A)
- Icam1 (intercellular adhesion molecule 1)
- Ifng (interferon gamma)
- Igf1 (insulin-like growth factor 1)
- Ikbkg (inhibitor of nuclear factor kappa B kinase regulatory subunit gamma)
- Il10 (interleukin 10)
- Il17a (interleukin 17A)
- Il18 (interleukin 18)
- Il18r1 (interleukin 18 receptor 1)
- Il1b (interleukin 1 beta)
- Il1rn (interleukin 1 receptor antagonist)
- Il2 (interleukin 2)
- Il21r (interleukin 21 receptor)
- Il23r (interleukin 23 receptor)
- Il36rn (interleukin 36 receptor antagonist)
- Il4 (interleukin 4)
- Il6 (interleukin 6)
- Il6st (interleukin 6 cytokine family signal transducer)
- Inf2 (inverted formin 2)
- Irf8 (interferon regulatory factor 8)
- Itga2 (integrin subunit alpha 2)
- Itgal (integrin subunit alpha L)
- Itgam (integrin subunit alpha M)
- Itgb2 (integrin subunit beta 2)
- Itk (IL2-inducible T-cell kinase)
- Jak1 (Janus kinase 1)
- Lpin2 (lipin 2)
- Lyn (LYN proto-oncogene, Src family tyrosine kinase)
- Lyst (lysosomal trafficking regulator)
- Mbl2 (mannose binding lectin 2)
- Mefv (MEFV innate immunity regulator, pyrin)
- Mir155 (microRNA 155)
- Mmab (metabolism of cobalamin associated B)
- Mme (membrane metallo-endopeptidase)
- Mmp2 (matrix metallopeptidase 2)
- Mmp9 (matrix metallopeptidase 9)
- Mthfr (methylenetetrahydrofolate reductase)
- Mvk (mevalonate kinase)
- Nat2 (N-acetyltransferase 2)
- Nfkbia (NFKB inhibitor alpha)
- Nlrp12 (NLR family, pyrin domain containing 12)
- Nlrp1a (NLR family, pyrin domain containing 1A)
- Nlrp3 (NLR family, pyrin domain containing 3)
- Nod2 (nucleotide-binding oligomerization domain containing 2)
- Nos3 (nitric oxide synthase 3)
- Otulin (OTU deubiquitinase with linear linkage specificity)
- Pik3cg (phosphatidylinositol-4,5-bisphosphate 3-kinase, catalytic subunit gamma)
- Plcg1 (phospholipase C, gamma 1)
- Plcg2 (phospholipase C, gamma 2)
- Pomc (proopiomelanocortin)
- Pomp (proteasome maturation protein)
- Pon1 (paraoxonase 1)
- Prf1 (perforin 1)
- Proz (protein Z, vitamin K-dependent plasma glycoprotein)
- Psma3 (proteasome 20S subunit alpha 3)
- Psmb10 (proteasome 20S subunit beta 10)
- Psmb4 (proteasome 20S subunit beta 4)
- Psmb8 (proteasome 20S subunit beta 8)
- Psmb9 (proteasome 20S subunit beta 9)
- Psmg2 (proteasome assembly chaperone 2)
- Pstpip1 (proline-serine-threonine phosphatase-interacting protein 1)
- Ptpn22 (protein tyrosine phosphatase, non-receptor type 22)
- Rab27a (RAB27A, member RAS oncogene family)
- Rapgefl1 (Rap guanine nucleotide exchange factor like 1)
- Ripk1 (receptor interacting serine/threonine kinase 1)
- Rnf31 (ring finger protein 31)
- RT1-Bb (RT1 class II, locus Bb)
- RT1-CE13 (RT1 class I, locus CE13)
- RT1-Db1 (RT1 class II, locus Db1)
- RT1-M5 (RT1 class Ib, locus M5)
- Serpine1 (serpin family E member 1)
- Sgsh (N-sulfoglucosamine sulfohydrolase)
- Sh2d1a (SH2 domain containing 1A)
- Sharpin (SHANK-associated RH domain interactor)
- Slc11a1 (solute carrier family 11 member 1)
- Slc6a5 (solute carrier family 6 member 5)
- Slc7a7 (solute carrier family 7 member 7)
- Smchd1 (structural maintenance of chromosomes flexible hinge domain containing 1)
- Socs1 (suppressor of cytokine signaling 1)
- Sod1 (superoxide dismutase 1)
- Stat3 (signal transducer and activator of transcription 3)
- Stat4 (signal transducer and activator of transcription 4)
- Sting1 (stimulator of interferon response cGAMP interactor 1)
- Stx11 (syntaxin 11)
- Stxbp2 (syntaxin binding protein 2)
- Stxbp3 (syntaxin binding protein 3)
- Tbk1 (TANK-binding kinase 1)
- Tgfb1 (transforming growth factor, beta 1)
- Thbd (thrombomodulin)
- Tlr2 (toll-like receptor 2)
- Tlr3 (toll-like receptor 3)
- Tlr4 (toll-like receptor 4)
- Tlr8 (toll-like receptor 8)
- Tnf (tumor necrosis factor)
- Tnfrsf1a (TNF receptor superfamily member 1A)
- Trpa1 (transient receptor potential cation channel, subfamily A, member 1)
- Unc13d (unc-13 homolog D)
- Vdr (vitamin D receptor)
- Vegfa (vascular endothelial growth factor A)
- Vim (vimentin)
- Vwf (von Willebrand factor)
- Xiap (X-linked inhibitor of apoptosis)

Disease: Hereditary Autoinflammatory Diseases
Hereditary inflammation conditions, characterized by recurrent episodes of systemic inflammation. Common symptoms include recurrent fever, rash, arthritis, fatigue, and secondary AMYLOIDOSIS. Hereditary autoinflammatory diseases are associated with mutations in genes involved in regulation of normal inflammatory process and are not caused by AUTOANTIBODIES, or antigen specific T-LYMPHOCYTES.
Identifier: DOID:9006364
Synonyms: hereditary autoinflammation disease; hereditary autoinflammation diseases; hereditary autoinflammatory disease; hereditary periodic fever syndromes; hereditary recurrent fever; hereditary recurrent fevers
Parent terms: is a autoinflammatory disease; is a Genetic Skin Diseases
Child terms with annotated genes: mevalonic aciduria (5); proteasome-associated autoinflammatory syndrome (7); immunodeficiency 94 (1); immunodeficiency 97 (1); immunodeficiency 98 (2); immunodeficiency 115 (1); interleukin-1 receptor antagonist deficiency (2); autoinflammation, antibody deficiency, and immune dysregulation syndrome (1); autoinflammation with arthritis and vasculitis (1); autoinflammation with episodic fever and immune dysregulation (1); autosomal recessive autoinflammation, panniculitis, and dermatosis syndrome (1); PFAPA syndrome (1); TNF receptor-associated periodic syndrome (1); STING-associated vasculopathy with onset in infancy (1); Behcet's disease (75); Chediak-Higashi syndrome (30); familial Mediterranean fever (20); Systemic Autoinflammatory Disease with Vasculitis (1); AUTOINFLAMMATORY-PANCYTOPENIA SYNDROME (1); Familial Autoinflammatory Syndrome, with or without Immunodeficiency (1); Systemic Autoinflammatory Disease, X-Linked (1); YAO SYNDROME (1); Autoinflammation with Episodic Fever and Lymphadenopathy (1); Autoinflammation with Pulmonary and Cutaneous Vasculitis (1); AUTOINFLAMMATORY DISEASE, MULTISYSTEM, WITH IMMUNE DYSREGULATION, X-LINKED (1); Autoinflammation, Immune Dysregulation, and Eosinophilia (2); Autoinflammation with Arthritis and Dyskeratosis (1); IMMUNE DYSREGULATION, AUTOIMMUNITY, AND AUTOINFLAMMATION (2); Autoinflammation with Infantile Enterocolitis (1); Cryopyrin-Associated Periodic Syndromes (10); Periodic Fever, Menstrual Cycle-Dependent (1)
